HMX2 (H6 family homeobox 2)
Homo sapiens, ChEA3 tissue library, osteoblast

Content: genes co-expressed with the factor in samples of this tissue

Co-expressed genes (300):
MARK2P5, FRG2IP, OR4C7P, RP11-3K16.1, RP11-639F1.2, RP11-98P2.1, RP11-158I3.1, MTCO2P31, FAM30B, RP11-104D21.2, RP11-191L9.5, RP11-488I4.2, AC138623.1, AF228730.5, BCRP6, DHFRP2, DUXAP3, RP11-399L7.3, RP11-463J7.3, RP11-507F16.1, RPSAP65, TRAPPC2P7, AC009892.2, AC079907.1, CTB-49A3.1,
FLT1P1, HMGN2P22, KRT18P43, LOC401913, MED13P1, MTND1P17, OR4A21P, RBMY1F, RHAG, RP11-10F11.3, RP11-12N13.2, RP11-368M16.8, RP11-393B14.2, RP11-424I3.1, RP11-812E19.13, RPL12P5, ELOCP12, ELOCP6, TRBV7-7, VN1R65P, SOX14, RP11-630H24.3, GOLGA5P1, RP11-515C16.1, UGT2B28,
CYP4F44P, OSBPL9P4, TRAJ42, OR51A8P, ZNF965P, MTCO3P20, MTCYBP29, TMPRSS11E, TRAJ16, RP11-496B10.1, AC009541.1, UBE2WP1, ADAM2, IGHV1-3, OR7A15P, RAB28P1, GUCA2B, OR4A5, RBMY1J, RP11-427E4.1, IGLV6-57, CTD-2396E7.7, LL22NC03-88E1.17, GU182352.1, RPS23P6,
RNF19BPY, OR6C64P, RP1-101K10.4, RP11-134L4.2, CETN1, RP11-759A9.2, RP11-107P7.6, INSM2, GSG1L2, PRSS29P, OR5M13P, BCL9P1, RP11-358D17.1, RP11-404F10.5, OR7E145P, RP11-321E2.8, RP11-321E2.9, AC006326.3, TEX47, AC073476.1, KRT126P, AC004022.8, OR4C48P, RP11-580P21.1, RP11-263C16.2,
RP11-229C3.4, RP5-1128N12.2, PKP4P1, RP11-247I13.6, SIGLEC22P, OR4F15, DEFB105A, LGALS7, CTD-2037K23.1, RP11-432M8.9, CKS1BP7, OR2W5, GSTA9P, CTD-2014B16.1, RP11-690D19.1, DEFB118, AC055733.1, TUBB8P4, RPA2P2, RP1-249H1.3, AC010412.1, AC022405.1, ZNF648, TEX13D, POTEM,
PRAP1, OR2AK2, UGT2B27P, OR1E3, RP11-693I21.1, RPL19P18, CFAP141, RP11-521C20.1, RP11-583F24.3, CTB-25J19.1, IL23R, OR1D3P, RP11-218F4.2, SSX2, RP11-508N22.6, MTATP6P9, RP11-716D19.1, SNX18P23, KRTAP10-12, AMMECR1LP1, RP11-603J24.7, PNLIPRP2, BORCS7-ASMT, CTB-70D19.1, CRYBA1,
OR2T35, DEFB4B, RP11-662I13.1, KRTAP10-2, LYZL2, SATL1, TCEAL5, HNRNPH1P2, CICP11, SEMG2, RPL23AP36, RP3-344J20.3, FEM1AP3, LCE1E, ACTR3BP2, HBA1, MLIP, KRTAP4-4, AC007969.5, RP11-476I15.6, RP11-169D4.3, LUZP6, OLFM3, SERPINA2, TRIM43B,
C7orf33, RP11-270C12.3, CH17-124M20.1, REM2, RP11-549A6.1, RP11-10G12.1, RP11-633G11.1, IGLV2-23, LHX3, CTD-2651C21.3, GAPDHP51, LRRC26, TARM1, RP11-38C17.1, RPS3AP47, LMX1A, MEIG1, RP5-1055C14.6, U82671.8, HMGN2P31, OR7C2, LGALS4, GPR149, RPL7P61, MYT1,
RP11-210H10__A.1, FAM24A, SYCE1L, UGT1A10, CLK3P2, PRR23C, RPSAP14, AC138517.5, AC006335.11, SLC22A10, APOC3, CEACAMP9, RP11-3L10.3, RPS23P1, TAAR4P, RP11-134E15.2, OTOL1, TRIM60, ZNF101P1, PDE6C, IL22RA2, IGLVIV-66-1, RP11-123C21.1, C19orf81, NPM1P30,
IGHD, OR7E156P, DNAJB5P1, ETF1P3, RP4-539M6.18, PRYP3, RPL7P1, CHCHD4P4, RPS27P15, RPS24P8, SNX18P14, KCNJ16, SMARCE1P3, AF013593.1, RP11-613M5.2, RP11-83J16.1, PIGFP2, RAB44, MRPL15P1, GCNT1P5, MSMB, OTOP2, TOPAZ1, RP11-1016B18.1, RP11-398J16.1,
BNIP3P27, KRT18P50, LCE1C, WNT10A, RPL31P61, RP11-641C17.4, CALHM6, RP1-190J20.2, RP11-345F18.1, MTND2P8, RP11-33I11.3, RPSAP67, IGLV2-5, PRR23A, DRD5, SUMO2P17, OR1I1, RP5-1107A17.2, RP13-726E6.2, OR4F17, C2orf78, RPL31P49, ATP5MC1P4, POU2F3, PRAMEF33,
IGFL1, RP1-59B16.1, RP11-478C6.4, AQP4, GNGT2, SLCO1B1, HNRNPA1P3, FKBP4P6, RP4-789D17.4, RPL17P2, EEF1DP4, B3GALT1, RP11-844G16.1, HNRNPCP9, ADGRE1, FOXO1B, CLEC2A, RP11-62C3.10, PRAMEF8, AC090498.1, GKAP1, OR10Q2P, RP11-629B11.4, LRAT, PDYN
